Organism: Homo sapiens
Source: Probes & Drugs

Targets (4):
- CTSB (cathepsin B): covalent; biochemical pActivity 5.1
- CTSK (cathepsin K): covalent
- CTSL (cathepsin L): covalent
- CTSS (cathepsin S): covalent

Compound: PD224633
